Organism: Pseudomonas aeruginosa PAO1
Source: Gene Ontology annotations
Aspect: biological process
Evidence codes: IBA biological aspect of ancestor; IDA direct assay

Genes annotated directly (1):
- mexB (multidrug resistance protein MexB): involved in, IDA PMID:25901994

Genes annotated directly: involved in, IBA (5):
mexA, mexC, mexE, PA2019, PA3523

GO term: xenobiotic detoxification by transmembrane export across the cell outer membrane
A process that reduces or removes the toxicity of a xenobiotic by exporting it outside the cell through the outer membrane.
Identifier: GO:0140330
Parent terms: is a xenobiotic transport; is a export across cell outer membrane; part of detoxification
